Organism: Homo sapiens
Source: ChEA3 tissue library, circulatory
Content: genes co-expressed with the factor in samples of this tissue

Co-expressed genes (300):
RP11-247I13.3, LRRC37A9P, AC008753.3, RP13-15M17.1, RPL36AP45, SLC36A3, RP11-289K10.1, RPS27P29, RP11-57C19.2, LRRC37A7P, LMNTD1, RPSAP21, RP1-182O16.1, RP11-483G21.3, PTMAP2, RP11-50D9.1, RPL30P4, RP11-627K11.1, HECW1, SLCO1A2, RPL36AP40, AC111155.1, RPL21P131, RP11-30K9.1, RPSAP12,
PTMAP4, H3-5, RPL27AP5, CYP17A1, PTMAP8, RPL34P34, AC004953.1, FMO9P, RPL21P11, RP11-466F5.6, RP11-531F16.3, HSP90AB7P, CTD-2542C24.2, ODCP, CTD-2349P21.1, RP11-390M11.1, RPL34P27, ATP1B4, CTD-3035D6.1, RP11-550C4.4, RP11-467I20.3, RP11-267J23.1, RP11-941H19.1, AC002075.4, EXD1,
TPM3P8, RP11-543P15.1, RPL3P9, RPL10P3, RP4-612B18.1, RP3-423B22.5, ANKRD39, ARIH2OS, RPL8P2, GALNTL5, AP006285.1, AP006285.2, RP11-613M5.2, PNLIPP1, KRT42P, EIF1P7, AP000936.1, NPM1P27, AC131263.1, PRR23C, RPS20P14, RPSAP74, RPS15P5, RP11-48B14.1, AKNAD1,
NDE1P2, SLC26A8, RPL9P3, TXNP4, RPL35P4, RP11-267J23.4, PA2G4P4, RPL21P106, RPL37P6, RP11-492M23.2, SRSF7, IL12RB1, PIWIL3, CTD-2547L16.3, IL23R, RP11-402P6.3, RP11-402P6.4, GZMK, RPS27P25, PBX4, GBP6, IGHVII-44-3, RPS27P14, MTHFS, RP11-332E4.1,
RPS20P21, RP11-215A21.2, RP11-20O24.1, RP11-1099M24.8, RP5-1099D15.1, STMND1, EFHB, LDHBP1, TMC1, RP11-506B6.7, RPL34P1, RPL17P2, RP11-445N18.3, WFDC8, RP11-345J4.6, RP3-507I15.1, RP11-25I15.1, AC079741.2, AC019129.1, RP11-346C16.4, NBPF17P, RPL37P25, AL645728.1, KCNH5, RP11-67P15.1,
RP11-351E7.2, CTC-340A15.1, CTD-2186M15.1, RP11-415I12.1, FAUP2, RP5-1106E3.1, RP5-1052M9.1, RP11-347C18.1, AP001052.1, P2RY10, AL049758.2, RPL23AP48, RPS20P24, RPL23AP27, DBIP1, RP1-232L24.1, RPL34P3, CTD-3193K9.1, RP11-290O12.1, EREG, AC079922.2, AC098614.1, CTD-2218G20.1, RPS20P2, AC093826.1,
RPL23AP89, FAM133DP, AC007347.1, RP11-1079K10.1, RP11-175B9.3, RPL10P14, RP11-486A14.1, AC008565.1, PIK3R6, DTHD1, SUN3, RPL34P31, RPL17P51, RP11-435F13.2, AC090602.2, AC073610.5, CTB-2L9.1, TCERG1L, HSP90AA4P, RPL32P28, RP11-377K22.2, COX7A2P2, RP11-325E5.4, RP11-553E24.1, RP11-805L22.2,
SAP18P2, RPS27P22, RP13-585F24.1, RPL3P13, ZEB2P1, AC145141.1, TEFM, ELOBP2, CALM1P1, MTND4P35, UGT2B4, AL928654.7, RP11-79E3.1, RP11-496H15.2, TPSB2, RPL23AP69, RP11-19G24.2, CD247, TBC1D27P, RPL36AP55, AC013404.1, RP11-1042B17.2, RPL37AP8, PTPRCAP, RPL6P27,
NCF1C, RPL21P8, RPL11P5, WNT10A, CTD-3214H19.12, RP11-339A11.1, ZIM3, RPL41P2, RP1-228H13.1, RPS12P23, RP11-405L18.4, RPL7P29, ASZ1, SNRPFP1, NEU4, ZNF157, RP11-325O24.5, BATF, SYNE4, RPL37P4, NCF1, ZSCAN10, GRM7, RPS7P6, RUNX3,
RP11-195C7.2, PIWIL1, RP11-53I6.1, CTB-47B8.1, RP4-654H19.2, CREM, CTD-2301A4.1, RPS27P23, RP3-476K8.4, PRDX1P1, AC093106.6, RP11-227H15.7, RPL17P22, RPL7P60, IGSF1, RPS18P13, EEF1DP6, LINC03040, MIA, GJB2, EIF4A1P13, FASLG, ICOS, CALCB, RP11-389O22.4,
BIK, AB019441.29, RPL31P50, RP11-302F12.1, AC009413.2, RP11-416H1.1, SPATA31A7, RP11-69L16.5, RP11-543B16.1, RP11-6C10.1, AC005480.1, RP5-837I24.5, TMEM45B, FANCD2OS, RP1-249H1.3, RPS3AP42, RP11-166B14.1, AL355480.4, RP11-269C4.1, RP11-254A17.1, RP11-1396O13.2, RP11-147K6.2, AC016691.2, ELOCP33, AC098831.4,
COX6B2, AC093716.1, RP11-360D2.2, RP11-390K5.1, RPL34P6, RP11-216N21.2, RP11-10F11.4, RP11-438P9.1, RPS5P2, SH2D2A, ELAVL2, WASHC2EP, RPL21P43, TXNP5, RP11-1042B17.1, AC079354.6, RP1-102E24.9, CCDC157, MORF4L1P5, H3P44, RP11-344H11.5, AC079767.3, ELOBP1, RP11-262D11.2, AC093142.2

Transcription factor: DMBX1 (diencephalon/mesencephalon homeobox 1)
